autosomal recessive congenital ichthyosis 2
Xenopus laevis, Alliance of Genome Resources disease annotations

An autosomal recessive congenital ichthyosis characterized by fine scales on the scalp, face, trunk and limbs, marked palmoplantar hyperlinearity, hyperkeratosis, acanthosis, mild hypergranulosis and thickened stratum corneum that has material basis in homozygous or compound heterozygous mutation in the ALOX12B gene on chromosome 17p13.

Identifier: DOID:0060710
Synonyms: ALOX12B-RELATED CONDITION; ARCI2; COLLODION BABY, SELF-HEALING; ichthyosiform erythroderma, BROCQ congenital, nonbullous form; NCIE1; Nonbullous congenital ichthyosiform erythroderma 1
Parent terms: is a autosomal recessive congenital ichthyosis
Evidence codes: IEA electronic annotation

Associated genes (2):
- alox12b.L (arachidonate 12-lipoxygenase, 12R type L homeolog): implicated via orthology, IEA based on ALOX12B (Hsa)
- alox12b.S (arachidonate 12-lipoxygenase, 12R type S homeolog): implicated via orthology, IEA based on ALOX12B (Hsa)
